Gene list: monocarboxylic acid transmembrane transporter activity (GO:0008028)
Species: Danio rerio
Database: FishEnrichr library GO Molecular Function 2018
Set type: genes annotated to a Gene Ontology molecular function

Genes (35):
LOC100334356, LOC103911912, mpc1, mpc2a, mpc2b, si:ch211-234h8, si:dkey-246g23, slc16a12a, slc16a12b, slc16a13, slc16a1a, slc16a1b, slc16a3b, slc16a4, slc16a5a, slc16a5b, slc16a6a, slc16a6b, slc16a7, slc16a8, slc16a9a, slc16a9b, slc38a3a, slc38a3b, slc38a7,
slc5a12, slc5a8l, slco1c1, slco1d1, slco1e1, slco1f1, slco1f2, slco1f4, slco2b1, zgc:114041
